# sxc (super sex combs)

Organism: Drosophila melanogaster
Source: TFLink, small- and large-scale evidence

Targets (22):
Tlk, shot, chic, CG13917, bnl, ush, Dif, CG32782-RC, sty, mt:ATPase6, Pdk1, tlk-RC, pxb, IP3K1-RA, tara, FER, mt:ND1, mam, CG6689, IP3K1, mt:ATPase8, Sin3A
